Organism: Homo sapiens
Source: Harmonizome dataset DISEASES Text-mining Gene-Disease Association Evidence Scores
Set type: disease
Association: gene-disease associations from automated text-mining of biomedical literature
Measurement: association by text-mining

Genes (15):
- AFP (alpha fetoprotein)
- PIK3CG (phosphatidylinositol-4,5-bisphosphate 3-kinase catalytic subunit gamma)
- F8 (coagulation factor VIII)
- APPL1 (adaptor protein, phosphotyrosine interacting with PH domain and leucine zipper 1)
- CD9 (CD9 molecule)
- HBA1 (hemoglobin subunit alpha 1)
- HBA2 (hemoglobin subunit alpha 2)
- PER1 (period circadian regulator 1)
- MAPK14 (mitogen-activated protein kinase 14)
- FGFR3 (fibroblast growth factor receptor 3)
- PTHLH (parathyroid hormone like hormone)
- VWF (von Willebrand factor)
- CD34 (CD34 molecule)
- NOTCH1 (notch receptor 1)
- SLC2A1 (solute carrier family 2 member 1)

Gene list: hemangioma of intra-abdominal structure
